Phenotype: enlarged vestibular saccule
Species: Mus musculus
Database: Mouse Genome Informatics, Mammalian Phenotype annotations of single-gene genotypes
Description: enlarged size of the cavity between the semicircular canals and the cochlea of the inner ear
Identifier: MP:0004316
Synonyms: enlarged saccule; increased vestibular saccule size
Parent terms: is a abnormal vestibular saccule morphology

Genes whose perturbation gives this phenotype (2):
- Slc26a4 (solute carrier family 26, member 4): Slc26a4<tm1Egr>/Slc26a4<tm1Egr> PMID:11152663
- Foxi1 (forkhead box I1): Foxi1<tm1Sven>/Foxi1<tm1Sven> PMID:12642503
